# mometasone furoate

Organism: Homo sapiens
Source: DSigDB
Evidence: approved drug, PubChem bioassay activity

Targets (11):
- PPP1CA (protein phosphatase 1 catalytic subunit alpha)
- NR3C1 (nuclear receptor subfamily 3 group C member 1): Potency 0.0002 uM; Ratio Potency (uM) 0.000246798 uM
- STK33 (serine/threonine kinase 33)
- IDH1 (isocitrate dehydrogenase (NADP(+)) 1): Potency 8.9125 uM; Potency 16.3601 uM; Potency 35.4813 uM
- AR (androgen receptor): Potency 0.0009 uM; Ratio Potency (uM) 5.74128 uM
- CFTR (CF transmembrane conductance regulator)
- NFE2L2 (NFE2 like bZIP transcription factor 2): Potency 13.3322 uM; Ratio Potency (uM) 17.7787 uM
- TDP1 (tyrosyl-DNA phosphodiesterase 1): Potency 11.5821 uM; Potency 12.7622 uM; Potency 16.3601 uM
- NR1H4 (nuclear receptor subfamily 1 group H member 4): Potency 26.6011 uM; Ratio Potency (uM) 26.6011 uM
- IL1B (interleukin 1 beta)
- HSPB1 (heat shock protein family B (small) member 1): Potency 29.847 uM
